Phenotype: abnormal central retina morphology
Species: Xenopus tropicalis
Database: Xenbase phenotype annotations
Description: Any unspecified morphological anomaly of the central retina, such as, for example, abnormal shape or colour.
Identifier: XPO:0102196
Synonyms: abnormal morphology of central retina

Genes whose perturbation gives this phenotype (1):
- mtnr1a (melatonin receptor 1A): CRISPR PMID:32792587
